C-C motif chemokine 21 receptor activity
Rattus norvegicus, Gene Ontology annotations

Combining with the C-C motif chemokine 21 (CCL21) and transmitting the signal from one side of the membrane to the other to initiate a change in cell activity.

Identifier: GO:0038121
Parent terms: is a C-C chemokine receptor activity
Aspect: molecular function
Evidence codes: IEA electronic annotation; ISO sequence orthology

Genes annotated directly (1):
- Ccr7 (C-C motif chemokine receptor 7): enables, IEA; ISO
